Disease: congenital disorder of glycosylation type II
Species: Saccharomyces cerevisiae S288C
Database: Alliance of Genome Resources disease annotations
Description: A congenital disorder of glycosylation that involves malfunctioning trimming or processing of the protein-bound oligosaccharide chain.
Identifier: DOID:0050571
Synonyms: CDG II; CDGII; congenital disorder of glycosylation type 2
Parent terms: is a congenital disorder of glycosylation
Child terms with annotated genes: congenital disorder of glycosylation type IIbb (1); congenital disorder of glycosylation type IIy (1); congenital disorder of glycosylation type IIb (1); congenital disorder of glycosylation type IIh (1); congenital disorder of glycosylation type IIi (1); congenital disorder of glycosylation type IIj (2); congenital disorder of glycosylation type IIk (1); congenital disorder of glycosylation type IIl (1); congenital disorder of glycosylation type IIo (1); congenital disorder of glycosylation type IIp (1)
Evidence codes: IEA electronic annotation; ISS sequence or structural similarity

Associated genes (3):
- GDT1 (putative ribosome biosynthesis protein GDT1): implicated, ISS based on TMEM165 (Hsa) PMID:23569283
- KRE5 (Kre5p): implicated via orthology, IEA based on UGGT1 (Hsa)
- SED5 (t-SNARE syntaxin): implicated via orthology, IEA based on STX5 (Hsa)

Further genes annotated to more specific terms (10):
- COG4 (Golgi transport complex subunit COG4)
- CWH41 (mannosyl-oligosaccharide glucosidase)
- COG6 (Golgi transport complex subunit COG6)
- ERS1 (cystinosin-like protein ERS1)
- VPH2 (Vph2p)
- VMA22 (Vma22p)
- GET4 (protein GET4)
- COG5 (Golgi transport complex subunit COG5)
- COG3 (Golgi transport complex subunit COG3)
- COG8 (Golgi transport complex subunit COG8)
